Integrator complex
Homo sapiens, Harmonizome dataset CORUM Protein Complexes

A protein complex that stably associates with the C-terminus of RNA polymerase II and mediates 3'-end processing of small nuclear RNAs generated by RNA polymerase II. (Gene Ontology, GO_0032039)

Link: http://mips.helmholtz-muenchen.de/genre/proj/corum/complexdetails.html?id=1153
Set type: protein complex
Association: protein-protein complex associations from curated complexes
Measurement: association by literature curation

Genes (12):
INTS1, INTS10, INTS11, INTS12, INTS2, INTS3, INTS4, INTS5, INTS6, INTS7, INTS8, INTS9
